GO term: glutamate decarboxylase activity
Species: Rattus norvegicus
Database: Gene Ontology annotations
Description: Catalysis of the reaction: L-glutamate = 4-aminobutanoate + CO2.
Identifier: GO:0004351
Parent terms: is a carboxy-lyase activity
Aspect: molecular function
Evidence codes: IBA biological aspect of ancestor; IDA direct assay; IEA electronic annotation; ISO sequence orthology

Genes annotated directly (3):
- Apbb1ip (amyloid beta precursor protein binding family B member 1 interacting protein): enables, IEA
- Gad2 (glutamate decarboxylase 2): enables, IDA PMID:10812196; IDA PMID:8999827; IEA; IBA
- Gad1 (glutamate decarboxylase 1): enables, IDA PMID:10812196; IDA PMID:17712632; IDA PMID:1924335; IEA; 2 more
